Organism: Mus musculus
Source: miEAA, miRTarBase mature

microRNAs (19):
mmu-miR-10a-5p, mmu-miR-10b-5p, mmu-miR-1195, mmu-miR-1199-5p, mmu-miR-124-3p, mmu-miR-134-5p, mmu-miR-155-5p, mmu-miR-298-5p, mmu-miR-3075-5p, mmu-miR-3079-5p, mmu-miR-3082-5p, mmu-miR-3089-5p, mmu-miR-339-5p, mmu-miR-466h-3p, mmu-miR-5135, mmu-miR-665-3p, mmu-miR-706, mmu-miR-709, mmu-miR-876-5p

microRNA set: Fadd
